Organism: Homo sapiens
Source: Probes & Drugs

Targets (11):
- ALDH1A1 (aldehyde dehydrogenase 1 family member A1): biochemical pActivity 4.95
- CASP1 (caspase 1): biochemical pActivity 5.6
- CYP1A2 (cytochrome P450 family 1 subfamily A member 2): biochemical pActivity 6.7
- CYP2C19 (cytochrome P450 family 2 subfamily C member 19): biochemical pActivity 5.4
- CYP2D6 (cytochrome P450 family 2 subfamily D member 6 (gene/pseudogene)): biochemical pActivity 5.1
- CYP3A4 (cytochrome P450 family 3 subfamily A member 4): biochemical pActivity 4.9
- FBXO3 (F-box protein 3): biochemical pActivity 5.45
- HIF1A (hypoxia inducible factor 1 subunit alpha): biochemical pActivity 5.0
- KDM4E (lysine demethylase 4E): biochemical pActivity 5.1
- LMNA (lamin A/C): biochemical pActivity 6.3
- TP53 (tumor protein p53): biochemical pActivity 4.9

Compound: PD132402
